# FOXD4L1 (forkhead box D4 like 1)

Organism: Homo sapiens
Source: ChEA3 tissue library, skin
Content: genes co-expressed with the factor in samples of this tissue

Co-expressed genes (300):
GABRA6, RP11-622A1.1, PDC, RP11-265B8.5, RPS24P12, ANKFY1, RPS23P6, LRRC37A16P, RP11-737O24.3, HTR7P1, RP11-252P18.1, KARS1P1, ANKS6, MRPL35P3, CCNE1, ZNF12, RP1-253B10.1, RP11-37J13.1, RP11-19G24.2, CTC-571O20.1, RP11-386I23.1, PAIP1, BRD7, ZNF552, RBMX2P3,
CTD-2545M3.6, EBNA1BP2, HMGN1P26, CTD-2349B8.1, ASS1P5, KRT18P25, RP3-352A20.1, TTC4, RARRES2P11, GPR31, PPP1R26P4, RP11-403I13.4, RP11-404P21.9, RP11-234A1.1, SLC22A24, TJAP1, ZNF510, GAB4, ACTL7B, RP11-359P18.8, RP11-434D2.8, AC009969.1, AC097499.2, SLC7A5P1, FECHP1,
RP11-12D5.2, RP11-97F8.1, KB-226F1.5, ALLC, BMP15, RPL7P3, GXYLT1P2, OR52P2P, RP11-583F24.4, GSTA6P, AC152010.1, RP11-536C10.1, RP11-61G24.1, SDR42E1P5, RP11-323I14__A.1, MTND5P40, DEFB126, FLYWCH1P1, WDR45BP1, OR52B1P, VN1R6P, PNLIPRP2, RP11-585F1.8, RP11-691F15.1, SPINT3,
EIF4ENIF1, RP3-380C13.2, RP11-265D20.1, TSPY6P, CCDC42, GUSBP12, SCGB1D4, GAPDHP54, RP11-474C8.3, OR4C12, RP11-690C23.4, WI2-2118C23.2, CROCCP1, TRAV1-1, RGS21, H2AB1, SALL4P2, AVPR1B, IGLL3P, CORO7-PAM16, PRKCE, IGHV7-81, PTGES3L-AARSD1, OR52K1, RP11-554D14.4,
DUX4L19, SPATA31D3, RP11-272M24.2, TOPORSLP, SNRPBP1, POLR3KP2, SARM1, KRAS, SIGLEC21P, AP000567.27, HLA-S, RP11-640A1.4, RP11-505P4.5, RP11-118M12.2, RP11-109E12.4, MTND1P5, SNAPC5P1, MTND5P4, CTD-2027G2.1, IGHVIII-20-2, RP11-955H22.4, CLUHP8, OR51A9P, OR4A2P, AC005178.1,
ADAM24P, CHMP1AP1, RP11-44N17.2, RP11-690C23.5, DEFB113, FTH1P27, RP11-776A13.2, OR6B1, RP11-503I22.2, RP11-539D10.2, PHB1P2, DUX4L33, OR2B8, TEKTL1, RP11-495P10.4, HMGB3P13, SERPINA2, AC103564.6, ADIG, RESP18, OR5AC4P, NECAP1P1, DUX4L17, OR5AC1, RBMXL2,
GRXCR2, DEPDC5, GUCY2GP, DUX4L18, RP1-85D24.1, OR52I1, OR4H12P, RP11-179D22.1, AC138645.2, RP11-536C10.19, SLC9B1P4, IGLCOR22-1, B3GALNT2, FAM27E2, SPATA31D2P, ENO1P2, SLC6A18, RP11-242C24.3, CICP18, COL6A4P2, SNX18P24, B4GALT6, VN1R5, CEACAM16, RPL23P10,
UROC1, RP11-846F4.11, FSCB, OR2T2, RP11-857B24.2, PTCHD3P2, CICP19, PUM3, MAP1LC3BP1, ANKRD16, FIGLA, CTD-2501O3.2, RAX, CICP16, OR51C4P, RP11-698E18.1, CYP11B1, RP11-1E11.1, OR8A1, MTMR9LP, SLC4A9, RP11-278C7.2, CHCT1, GNAT3, EIF4BP4,
TRIM50, TARDBPP1, RPS7P2, RP13-726E6.2, C20orf202, OR7E86P, RPS18P9, AC002069.6, CHKB, FAM197Y9, OR10AD1, KRT18P67, RP11-719L21.1, RP11-598D12.4, GAD2, RP11-182E14.1, SLC7A15P, PRPS1L1, RP11-25D10.2, TSEN15P3, RP4-810F7.1, DEFB106A, LLNLR-285B5.1, ELOCP30, OR6C68,
RP1-127L4.10, ACTR3BP6, OR7A3P, AC092568.1, RP5-967N21.2, RP4-551E13.2, RP11-111G20.3, UBE2DNL, MTND1P26, OR10T2, PGBP, CTB-60E11.12, AC010141.4, KRT18P50, CCR12P, EXOG, RP11-98P2.1, NEUROD4, POLR3H, RP13-177J6.3, THAP12P8, ARF1P2, TM4SF5, BTNL3, CCT8L1P,
FAT1P1, AC141586.5, CTD-2151A2.3, MARK2P15, SNRPGP1, AARSD1, RP11-613H2.1, RP11-136I13.2, WIZP1, FAM177A1P1, PRELID3BP8, RP11-768G7.1, AC127383.1, RP11-432M8.11, OR1B1, HSPE1P16, CIBAR1, OR4A47, LRRC37A6P, DMRTC2, MLNR, MROH2B, TBXT, SULT1D1P, IL27,
CSTF2, TULP3P1, MTND5P8, RP11-131M6.1, OR7E108P, UPK3A, FKBP4P7, RP11-38O14.5, RP1-139D8.6, KRT18P48, MYADML2, CH507-254M2.5, RP11-178L8.4, KRT8P46, HMGB3P32, RP11-807E13.3, RP11-757O6.7, DMRTC1B, SPATA31A6, CR848007.5, H4C12, RBMY1J, FUT5, ZNF792, MRPS28
